Organism: Gallus gallus
Source: miEAA, miRBase Seed family mature

microRNAs (1):
gga-miR-187-3p

microRNA set: CGUGUCU
